Organism: Mus musculus
Source: Rat Genome Database disease ontology annotations
Evidence codes: IAGP association of genotype and phenotype; IMP mutant phenotype; ISO sequence orthology

Genes annotated directly (16):
- Vdr (vitamin D (1,25-dihydroxyvitamin D3) receptor): IAGP from MouseDO; ISO from CTD PMID:1338926; ISO from ClinVar PMID:22145479; 1 more
- Cyp27b1 (cytochrome P450, family 27, subfamily b, polypeptide 1): IAGP from MouseDO; IMP PMID:11416220; ISO from CTD PMID:16494812; 2 more
- Pth1r (parathyroid hormone 1 receptor): ISO from CTD PMID:10375030
- Ocrl (OCRL, inositol polyphosphate-5-phosphatase): ISO from ClinVar PMID:25741868
- Fam20c (FAM20C, golgi associated secretory pathway kinase): IAGP from MouseDO
- Ercc6 (excision repair cross-complementing rodent repair deficiency, complementation group 6): ISO from ClinVar PMID:25741868
- Fah (fumarylacetoacetate hydrolase): ISO from ClinVar PMID:11754109
- Pth (parathyroid hormone): ISO from CTD PMID:10375030
- Gatm (glycine amidinotransferase (L-arginine:glycine amidinotransferase)): ISO from ClinVar PMID:25741868
- Slc34a3 (solute carrier family 34 (sodium phosphate), member 3): ISO from ClinVar PMID:25741868
- Ctns (cystinosis, nephropathic): ISO from ClinVar PMID:12204010
- Casr (calcium-sensing receptor): IMP PMID:12671052
- Abcb11 (ATP-binding cassette, sub-family B member 11): ISO from ClinVar PMID:10579978
- Arx (aristaless related homeobox): ISO from ClinVar PMID:28492532
- Srd5a3 (steroid 5 alpha-reductase 3): ISO from ClinVar PMID:21937992
- Atp6v0a4 (ATPase, H+ transporting, lysosomal V0 subunit A4): ISO from ClinVar PMID:12414817

Further genes annotated to more specific terms (13):
Alpl, Bglap, Ccn6, Clcn5, Cyp2r1, Dmp1, Enpp1, Fbn1, Fgf23, Mepe, Phex, Slc34a1, Wdr72

Disease: rickets
A bone remodeling disease that has material basis in impaired mineralization or calcification of bones before epiphyseal closure due to deficiency or impaired metabolism of vitamin D, phosphorus or calcium which results in softening and deformity located in bone.
Identifier: DOID:10609
Synonyms: active rickets; rachitis; vitamin D hydroxylation-deficient rickets
Parent terms: is a bone remodeling disease; is a calcium metabolism disease; is a Metabolic Bone Diseases; is a Vitamin D Deficiency
Child terms with annotated genes: vitamin D-dependent rickets (3); osteomalacia (5); renal osteodystrophy (2); Hypophosphatemic Rickets (15)
